GO term: phosphatidylinositol 3-kinase complex, class IA
Species: Bos taurus
Database: Gene Ontology annotations
Description: A class I phosphatidylinositol 3-kinase complex that possesses 1-phosphatidylinositol-4-phosphate 3-kinase activity; comprises a catalytic class IA phosphoinositide 3-kinase (PI3K) subunit and an associated SH2 domain-containing regulatory subunit that is a member of a family of related proteins often called p85 proteins. Through the interaction with the SH2-containing adaptor subunits, Class IA PI3K catalytic subunits are linked to tyrosine kinase signaling pathways.
Identifier: GO:0005943
Synonyms: 1-phosphatidylinositol-4-phosphate 3-kinase, class IA complex; 1-phosphatidylinositol-4-phosphate kinase, class IA complex; class IA PI3K complex; phosphoinositide 3-kinase complex, class IA
Parent terms: is a phosphatidylinositol 3-kinase complex, class I
Aspect: cellular component
Evidence codes: IBA biological aspect of ancestor; IEA electronic annotation; ISS sequence or structural similarity

Genes annotated directly (6):
- PIK3CA (phosphatidylinositol-4,5-bisphosphate 3-kinase catalytic subunit alpha): part of, IBA; IEA
- PIK3CB (phosphatidylinositol-4,5-bisphosphate 3-kinase catalytic subunit beta): part of, IEA
- PIK3CD (phosphatidylinositol-4,5-bisphosphate 3-kinase catalytic subunit delta): part of, IEA
- PIK3R1 (phosphoinositide-3-kinase regulatory subunit 1): part of, ISS; IBA
- PIK3R2 (phosphoinositide-3-kinase regulatory subunit 2): part of, IEA; IBA
- PIK3R3 (phosphoinositide-3-kinase regulatory subunit 3): part of, IBA
